Diabetes mellitus
Rattus norvegicus, miEAA, MNDR mature

microRNAs (3):
- rno-miR-29b-3p
- rno-miR-146a-5p
- rno-miR-9a-5p
